Organism: Homo sapiens
Source: miEAA, NPInter precursor

microRNAs (4):
hsa-mir-6807, hsa-mir-32, hsa-mir-98, hsa-mir-29c

microRNA set: SSX2IP
